Set: ficolin-1-rich granule lumen
Species: Homo sapiens
Database: Harmonizome dataset GO Cellular Component Annotations 2023
Link: http://amigo.geneontology.org/amigo/term/GO:1904813
Set type: cellular component
Association: gene-cellular component associations from curated gene annotations
Measurement: association by literature curation

Genes (124):
- A1BG (alpha-1-B glycoprotein)
- ACLY (ATP citrate lyase)
- ACTR10 (actin related protein 10)
- ACTR1B (actin related protein 1B)
- ACTR2 (actin related protein 2)
- AGL (amylo-alpha-1,6-glucosidase and 4-alpha-glucanotransferase)
- ALAD (aminolevulinate dehydratase)
- ALDOA (aldolase, fructose-bisphosphate A)
- ALDOC (aldolase, fructose-bisphosphate C)
- ALOX5 (arachidonate 5-lipoxygenase)
- AMH (anti-Mullerian hormone)
- AMPD3 (adenosine monophosphate deaminase 3)
- APAF1 (apoptotic peptidase activating factor 1)
- APEH (acylaminoacyl-peptide hydrolase)
- ARPC5 (actin related protein 2/3 complex subunit 5)
- ARSB (arylsulfatase B)
- ASAH1 (N-acylsphingosine amidohydrolase 1)
- ATG7 (autophagy related 7)
- BIN2 (bridging integrator 2)
- C1orf35 (chromosome 1 open reading frame 35)
- CAB39 (calcium binding protein 39)
- CALML5 (calmodulin like 5)
- CAND1 (cullin associated and neddylation dissociated 1)
- CANT1 (calcium activated nucleotidase 1)
- CAPN1 (calpain 1)
- CAT (catalase)
- CCT8 (chaperonin containing TCP1 subunit 8)
- CDA (cytidine deaminase)
- CDK13 (cyclin dependent kinase 13)
- CFD (complement factor D)
- COMMD3 (COMM domain containing 3)
- COMMD9 (COMM domain containing 9)
- COTL1 (coactosin like F-actin binding protein 1)
- CRISPLD2 (cysteine rich secretory protein LCCL domain containing 2)
- CSNK2B (casein kinase 2 beta)
- CST3 (cystatin C)
- CSTB (cystatin B)
- CTSB (cathepsin B)
- CTSD (cathepsin D)
- CTSH (cathepsin H)
- CTSS (cathepsin S)
- CTSZ (cathepsin Z)
- DBNL (drebrin like)
- DDX3X (DEAD-box helicase 3 X-linked)
- DERA (deoxyribose-phosphate aldolase)
- DYNLT1 (dynein light chain Tctex-type 1)
- EEF1A1 (eukaryotic translation elongation factor 1 alpha 1)
- EEF2 (eukaryotic translation elongation factor 2)
- FCN1 (ficolin 1)
- FGL2 (fibrinogen like 2)
- FTH1 (ferritin heavy chain 1)
- GLB1 (galactosidase beta 1)
- GMFG (glia maturation factor gamma)
- GNS (glucosamine (N-acetyl)-6-sulfatase)
- GPI (glucose-6-phosphate isomerase)
- GSDMD (gasdermin D)
- GSN (gelsolin)
- GSTP1 (glutathione S-transferase pi 1)
- GUSB (glucuronidase beta)
- GYG1 (glycogenin 1)
- HBB (hemoglobin subunit beta)
- HK3 (hexokinase 3)
- HMGB1 (high mobility group box 1)
- HSP90AA1 (heat shock protein 90 alpha family class A member 1)
- HSP90AB1 (heat shock protein 90 alpha family class B member 1)
- HSPA1A (heat shock protein family A (Hsp70) member 1A)
- HSPA1B (heat shock protein family A (Hsp70) member 1B)
- HSPA6 (heat shock protein family A (Hsp70) member 6)
- HSPA8 (heat shock protein family A (Hsp70) member 8)
- HUWE1 (HECT, UBA and WWE domain containing E3 ubiquitin protein ligase 1)
- IDH1 (isocitrate dehydrogenase (NADP(+)) 1)
- ILF2 (interleukin enhancer binding factor 2)
- IMPDH1 (inosine monophosphate dehydrogenase 1)
- IMPDH2 (inosine monophosphate dehydrogenase 2)
- JUP (junction plakoglobin)
- KCMF1 (potassium channel modulatory factor 1)
- KPNB1 (karyopherin subunit beta 1)
- KRT1 (keratin 1)
- LRG1 (leucine rich alpha-2-glycoprotein 1)
- LTA4H (leukotriene A4 hydrolase)
- MAPK1 (mitogen-activated protein kinase 1)
- MAPK14 (mitogen-activated protein kinase 14)
- MMP9 (matrix metallopeptidase 9)
- MNDA (myeloid cell nuclear differentiation antigen)
- MVP (major vault protein)
- NME2 (NME/NM23 nucleoside diphosphate kinase 2)
- OSTF1 (osteoclast stimulating factor 1)
- PAFAH1B2 (platelet activating factor acetylhydrolase 1b catalytic subunit 2)
- PDAP1 (PDGFA associated protein 1)
- PFKL (phosphofructokinase, liver type)
- PGAM1 (phosphoglycerate mutase 1)
- PGM1 (phosphoglucomutase 1)
- PGM2 (phosphoglucomutase 2)
- PKM (pyruvate kinase M1/2)
- PLEKHO2 (pleckstrin homology domain containing O2)
- PNP (purine nucleoside phosphorylase)
- PPIA (peptidylprolyl isomerase A)
- PPIE (peptidylprolyl isomerase E)
- PRDX4 (peroxiredoxin 4)
- PRG2 (proteoglycan 2, pro eosinophil major basic protein)
- PSMA2 (proteasome 20S subunit alpha 2)
- PSMA5 (proteasome 20S subunit alpha 5)
- PSMB1 (proteasome 20S subunit beta 1)
- PSMB7 (proteasome 20S subunit beta 7)
- PSMC2 (proteasome 26S subunit, ATPase 2)
- PSMC3 (proteasome 26S subunit, ATPase 3)
- PSMD11 (proteasome 26S subunit, non-ATPase 11)
- PSMD12 (proteasome 26S subunit, non-ATPase 12)
- PSMD13 (proteasome 26S subunit, non-ATPase 13)
- PSMD14 (proteasome 26S subunit, non-ATPase 14)
- PSMD2 (proteasome 26S subunit ubiquitin receptor, non-ATPase 2)
- PSMD3 (proteasome 26S subunit, non-ATPase 3)
- PSMD6 (proteasome 26S subunit, non-ATPase 6)
- PSMD7 (proteasome 26S subunit, non-ATPase 7)
- PYGL (glycogen phosphorylase L)
- QPCT (glutaminyl-peptide cyclotransferase)
- SERPINA1 (serpin family A member 1)
- SRP14 (signal recognition particle 14)
- TIMP2 (TIMP metallopeptidase inhibitor 2)
- TNFAIP6 (TNF alpha induced protein 6)
- VCL (vinculin)
- VCP (valosin containing protein)
- XRCC6 (X-ray repair cross complementing 6)
- YPEL5 (yippee like 5)
